Organism: Mus musculus
Source: Gene Ontology annotations
Aspect: biological process
Evidence codes: ISO sequence orthology

Genes annotated directly (1):
- Mtor (mechanistic target of rapamycin kinase): involved in, ISO

GO term: regulation of carbohydrate utilization
Any process that modulates the frequency, rate or extent of carbohydrate utilization.
Identifier: GO:0043610
Parent terms: is a regulation of response to nutrient levels
Regulates: regulates carbohydrate utilization
